mesonephric tubule formation (GO:0072172)
Homo sapiens, miEAA, GO Annotations indirect mature

microRNAs (66):
- hsa-miR-125a-5p
- hsa-miR-125b-5p
- hsa-miR-129-5p
- hsa-miR-146a-3p
- hsa-miR-185-5p
- hsa-miR-192-3p
- hsa-miR-193b-3p
- hsa-miR-203a-3p
- hsa-miR-204-5p
- hsa-miR-20a-3p
- hsa-miR-2117
- hsa-miR-26b-5p
- hsa-miR-301a-5p
- hsa-miR-301b-5p
- hsa-miR-30b-5p
- hsa-miR-3156-3p
- hsa-miR-324-3p
- hsa-miR-33a-5p
- hsa-miR-33b-5p
- hsa-miR-345-3p
- hsa-miR-3606-3p
- hsa-miR-3613-3p
- hsa-miR-362-5p
- hsa-miR-3667-3p
- hsa-miR-3921
- hsa-miR-3940-5p
- hsa-miR-4273
- hsa-miR-4279
- hsa-miR-4301
- hsa-miR-4319
- hsa-miR-4446-5p
- hsa-miR-4482-3p
- hsa-miR-4507
- hsa-miR-4653-5p
- hsa-miR-4668-3p
- hsa-miR-4677-5p
- hsa-miR-4695-3p
- hsa-miR-4732-3p
- hsa-miR-4755-5p
- hsa-miR-4766-5p
- hsa-miR-5006-3p
- hsa-miR-500b-5p
- hsa-miR-501-5p
- hsa-miR-511-5p
- hsa-miR-513a-3p
- hsa-miR-513c-3p
- hsa-miR-514a-3p
- hsa-miR-514b-3p
- hsa-miR-548c-3p
- hsa-miR-580-5p
- hsa-miR-605-5p
- hsa-miR-623
- hsa-miR-629-5p
- hsa-miR-670-5p
- hsa-miR-6728-3p
- hsa-miR-6734-3p
- hsa-miR-6739-3p
- hsa-miR-6740-3p
- hsa-miR-6740-5p
- hsa-miR-6817-3p
- hsa-miR-6832-3p
- hsa-miR-6839-3p
- hsa-miR-6873-3p
- hsa-miR-7110-3p
- hsa-miR-7156-5p
- hsa-miR-7159-3p
